Compound: Cefditoren
Species: Homo sapiens
Database: DSigDB
Evidence: text mining of abstracts

Genes named with it (1):
- KSR1 (kinase suppressor of ras 1): PMID 22521692, 23089895, 20542206, 20566418, 23383433
